Organism: Mus musculus
Source: miEAA, GO Annotations indirect mature

microRNAs (31):
mmu-miR-24-3p, mmu-miR-1195, mmu-miR-7b-5p, mmu-miR-3092-3p, mmu-miR-466m-3p, mmu-miR-3961, mmu-miR-466i-3p, mmu-miR-324-3p, mmu-miR-568, mmu-miR-3089-5p, mmu-miR-223-3p, mmu-miR-466o-3p, mmu-miR-664-3p, mmu-miR-362-3p, mmu-miR-297c-5p, mmu-miR-297b-5p, mmu-miR-297a-5p, mmu-miR-679-5p, mmu-miR-15a-5p, mmu-miR-9-5p, mmu-miR-344e-3p, mmu-miR-3097-5p, mmu-miR-136-5p, mmu-miR-703, mmu-miR-546,
mmu-miR-329-3p, mmu-miR-410-3p, mmu-miR-301b-3p, mmu-miR-344d-3p, mmu-miR-3471, mmu-miR-466f-3p

microRNA set: chloride ion homeostasis (GO:0055064)
